Organism: Caenorhabditis elegans
Source: Alliance of Genome Resources disease annotations
Evidence codes: IEA electronic annotation

Associated genes (3):
- ben-1 (Tubulin beta chain): implicated via orthology, IEA based on TUBB (Hsa)
- tbb-1 (Tubulin beta chain): implicated via orthology, IEA based on TUBB (Hsa)
- tbb-4 (Tubulin beta-4 chain): implicated via orthology, IEA based on TUBB (Hsa)

Disease: complex cortical dysplasia with other brain malformations 6
A complex cortical dysplasia with other brain malformations that has material basis in autosomal dominant inheritance of heterozygous mutation in the tubulin beta class I (TUBB) gene on chromosome 6p21.
Identifier: DOID:0090136
Synonyms: CDCBM6
Parent terms: is a autosomal dominant disease; is a complex cortical dysplasia with other brain malformations
